Transcription factor: TBPL2 (TATA-box binding protein like 2)
Species: Homo sapiens
Database: ChEA3 tissue library, heart
Content: genes co-expressed with the factor in samples of this tissue

Co-expressed genes (300):
PRELID1P1, HSPA8P8, AC018738.2, RP11-169K16.8, RP11-61N20.3, EIF4A2P3, NACA3P, FTH1P7, LINC00265-2P, IQCJ-SCHIP1, AC007365.4, MAP1LC3B2, PPP1R14BP3, RP11-10G12.1, CTD-2021A8.2, LGMNP1, RP11-64K7.1, POLRMTP1, AC007318.5, AP000354.2, RPSAP53, HSP90AA6P, EEF1GP1, TPI1P1, RP11-34P1.2,
ARC, STK24P1, CENPT, AC104534.3, NOP16, UBE2SP2, SOCS1, RPL7AP66, RP4-641G12.4, RPL3P2, RP11-345J13.1, RPSAP9, CTD-2545G14.7, RRP9, RPS3AP47, AC083899.3, ENO1P1, AC079250.1, RP11-941H19.1, CXCL11, RPSAP61, HMGA1P1, EEF1A1P1, RP11-577H5.5, ZNF408,
RPSAP47, RRS1, RP11-983G14.3, TWNK, RP11-552F3.12, RP11-64K12.1, SIRT7, RP11-196I18.3, SNAI1, XXBAC-B444P24.10, LIF, CH17-12M21.1, POP7, EIF5A, RP11-390K5.1, BYSL, SUCLA2P1, PPARD, SLAMF1, CTD-2073O6.1, FKBPL, GFUS, RP11-12M9.4, PSMC5, NFKB2,
GLRXP3, BAX, YBX1P10, ICAM1, AC019097.7, CTB-147C22.3, PIP4P1, CDKN1A, PRELID1, GAPDHP1, FTLP2, ACD, OASL, DPH2, RP11-174O3.1, RPS9, CTD-2576F9.1, BORCS7-ASMT, PSMD3, DAMA-236L13.20, BOP1, RPL10AP2, RP11-302I18.1, AC022182.2, EBI3,
KPTN, CDC20P1, RPL24P2, NOC2L, PEDS1-UBE2V1, HSPA9P1, NEURL3, IER3, YIF1B, R3HDM4, EIF4A1P4, TRMT61A, RP11-51F16.8, RPS3AP49, WASH3P, HLA-A, FO538757.1, BRMS1, SNRPEP2, RPL7P47, SERTAD1, CSF3, FOSL1, CCDC137, WDR46,
DHPS, RP3-347M6.1, MRPL49, IGSF8, NAA10, UBE2SP1, SLC66A1, RP11-435F13.2, RP11-1166P10.1, HSPA8P1, TBCB, BCAP31, NFKBIL1, AGTRAP, SNRPFP1, SLC39A1, RPSAP17, UBALD1, FTLP3, ASNSP1, RP11-281O15.7, RP11-344P13.3, C11orf98, RP3-342P20.2, CNN2P4,
EIF3FP3, CD7, ACTBP9, DRAP1, RP11-641D5.1, WASHC1, MTCO2P22, TNFRSF6B, IRF7, RPS2P48, TLE1P1, GSK3A, PES1, NMRAL1, EMD, RHEBL1, GDI1, WASH2P, TMEM150A, PSMD13, DHX16, RPL5P8, CTU2, GPX1P1, TRAPPC14,
ECE2, GPX1, GAPDHP40, ATP6AP1, SMPD2, PFDN2, RP5-877J2.1, MEPCE, RPS8P10, PFN1, AC016712.2, CTA-313A17.3, NHP2, SART1, ZC3H12A, NCLN, CAPZB, PSMB6, EIF4BP7, APRT, RND1, EEF1A1P34, CCDC124, EIF3G, BABAM1,
PSMB5, FBXL6, APOL2, TMEM59L, SLC25A5P1, EIF3I, COMMD1, RP11-371A22.1, CAPNS1, PSMB4, DDX28, TIMM10, NFKBIE, RP1-130H16.18, LDHBP2, GAPDHP64, PEX5, TNFRSF12A, ARF5, COASY, PPIAP31, CDK11B, PRPF19, B4GALT3, AC091654.7,
PI4K2A, ARL8A, SURF2, PPIAP3, CYP26A1, BORCS8-MEF2B, AC022210.2, CSNK1D, AP2M1, BAK1, RP11-7D5.2, EXOSC5, MED26, ANAPC2, TMEM208, RP11-134F2.7, RCE1, SERPINH1P1, ZFPL1, RP11-432N13.2, RPUSD1, BBC3, KRT8P36, NOC2LP1, CDC37,
SRM, CITED1, RP4-765C7.2, TBL3, GAPDHP46, RP11-393N4.2, SMPD4, B3GAT3, RELL2, PSMC4, ARL16, ZMYND19, SLC25A22, RP11-756P10.3, EEF1A1P42, AC007919.18, RPL13AP20, PISD, TBC1D17, RP11-48B14.1, PKM, RP4-612B15.2, TSPAN17, GAPDHP63, SIRT6,
SNAPC2, PIGW, RP11-51O6.1, PPP1R14B, RPL8, HNRNPKP4, RELA, YKT6, CD2BP2, ITPRIP, PPP2R5D, UQCRHL, TRABD, RP11-73M18.2, AP2S1, XKR8, LIME1, TSR2, MTND4P12, WRAP73, ISCA1P1, RP11-439L8.2, RPS7P10, CNOT3, CEP170B
